UBP1 (Homo sapiens): relations recorded in curated interaction databases

UBP1 interacts with ANKRD29 (IntAct/BioGRID) [PMID 26186194, 28514442, 33961781]; BCAR1 (IntAct) [PMID 28007913]; BMI1 (IntAct) [PMID 34316702]; BRD4 (BioGRID) [PMID 33961781]; CCT8L2 (BioGRID) [PMID 33961781]; CIC (BioGRID) [PMID 29844126]; DOT1L (BioGRID) [PMID 35850772]; DPYSL4 (BioGRID) [PMID 33961781]; ELAVL1 (BioGRID) [PMID 19322201]; ESR1 (IntAct/BioGRID) [PMID 31527615]; ESR2 (BioGRID) [PMID 29509190]; EVL (IntAct/BioGRID) [PMID 28514442, 33961781]; FOXA1 (IntAct/BioGRID) [PMID 25609649]; FOXC1 (IntAct/BioGRID) [PMID 25609649]; FOXC2 (IntAct/BioGRID) [PMID 25609649]; FOXD3 (IntAct/BioGRID) [PMID 25609649]; FOXE1 (IntAct/BioGRID) [PMID 25609649]; FOXN1 (IntAct/BioGRID) [PMID 25609649]; FOXP1 (IntAct/BioGRID) [PMID 25609649]; FOXP3 (IntAct/BioGRID) [PMID 25609649]; FXR1 (IntAct/BioGRID) [PMID 21653829]; GK (IntAct/BioGRID) [PMID 28514442]; GLYCTK (IntAct/BioGRID) [PMID 21988832]; GRHL1 (IntAct) [PMID 35013237]; H2BC9 (IntAct/BioGRID) [PMID 30021884].
UBP1 interacts with H4C1 (BioGRID) [PMID 30804502]; H4C11 (BioGRID) [PMID 30804502]; H4C12 (BioGRID) [PMID 30804502]; H4C13 (BioGRID) [PMID 30804502]; H4C14 (BioGRID) [PMID 30804502]; H4C15 (BioGRID) [PMID 30804502]; H4C16 (BioGRID) [PMID 30804502]; H4C2 (BioGRID) [PMID 30804502]; H4C3 (BioGRID) [PMID 30804502]; H4C4 (BioGRID) [PMID 30804502]; H4C5 (BioGRID) [PMID 30804502]; H4C6 (BioGRID) [PMID 30804502]; H4C8 (BioGRID) [PMID 30804502]; H4C9 (BioGRID) [PMID 30804502]; HCFC2 (BioGRID) [PMID 33961781]; HINT3 (BioGRID) [PMID 33961781]; HNF4A (BIND) [PMID 14988562]; HNRNPCL2 (BioGRID) [PMID 33961781]; HNRNPH1 (BioGRID) [PMID 26760575]; JAK2 (IntAct/BioGRID) [PMID 25852190, 33961781]; LAMTOR5 (BioGRID) [PMID 33961781]; LNX1 (IntAct/BioGRID) [PMID 32296183]; MAGEB10 (BioGRID) [PMID 33961781]; MLH1 (BioGRID) [PMID 33961781]; MORF4L1 (IntAct/BioGRID) [PMID 32296183].
UBP1 interacts with MTHFD2 (IntAct/BioGRID) [PMID 28514442, 33961781]; NR3C1 (BioGRID) [PMID 31182584]; NUPR1 (BioGRID) [PMID 32780723]; PARP1 (BioGRID) [PMID 35271311]; PAX5 (BioGRID) [PMID 25609649]; PRMT6 (IntAct/BioGRID) [PMID 26186194, 28514442, 33961781]; PTPN5 (BioGRID) [PMID 33961781]; QKI (BioGRID) [PMID 33961781]; RAB20 (BioGRID) [PMID 33961781]; RIGI (BioGRID) [PMID 32513696]; RPL35A (BioGRID) [PMID 33961781]; RUNX1 (BioGRID) [PMID 28533407]; SKA3 (BioGRID) [PMID 33106477]; SRF (IntAct) [PMID 35016035]; STK35 (IntAct/BioGRID) [PMID 28514442, 33961781]; SWSAP1 (IntAct) [PMID 31665741]; TAFA3 (IntAct/BioGRID) [PMID 28514442, 33961781]; TFAP4 (BioGRID) [PMID 19505873]; TFCP2 (IntAct/BioGRID) [PMID 20211142, 28514442, 33961781]; TFCP2L1 (BioGRID) [PMID 33961781]; TGM1 (BioGRID) [PMID 33961781]; TJP2 (BioGRID) [PMID 34079125]; TLE4 (BioGRID) [PMID 33961781]; TNIP1 (BioGRID) [PMID 36898370]; TRIM28 (BioGRID) [PMID 22939629].
UBP1 interacts with TRIM67 (BioGRID) [PMID 36215168]; USP5 (BioGRID) [PMID 22939629]; VASP (BioGRID) [PMID 34079125]; WDR4 (BioGRID) [PMID 22939629]; WWP2 (BioGRID) [PMID 21956701]; XPO1 (BioGRID) [PMID 26673895]; ZBTB18 (IntAct) [PMID 35800763]; ZNF184 (IntAct/BioGRID) [PMID 21988832]; ZNF512B (BioGRID) [PMID 33961781].